GO term: protein-RNA covalent cross-linking repair
Species: Homo sapiens
Database: Gene Ontology annotations
Description: A process that rescues stalled ribosomes by removing the covalent cross-link between RNA and a protein.
Identifier: GO:0160127
Parent terms: is a rescue of stalled cytosolic ribosome
Aspect: biological process
Evidence codes: IDA direct assay

Genes annotated directly (3):
- RNF25 (ring finger protein 25): involved in, IDA PMID:37951215
- GCN1 (GCN1 activator of EIF2AK4): involved in, IDA PMID:37951215
- RNF14 (ring finger protein 14): involved in, IDA PMID:37951215; IDA PMID:37951216
